# positive regulation of ERK1 and ERK2 cascade (GO:0070374)

Organism: Mus musculus
Source: miEAA, GO Annotations mature

microRNAs (5):
mmu-miR-106a-5p mmu-miR-126a-3p mmu-miR-21a-5p mmu-miR-24-3p mmu-miR-27a-3p
